# Amniota

Organism: Gallus gallus
Source: miEAA, MirGeneDB node family precursor

microRNAs (3):
gga-mir-490, gga-mir-1416, gga-mir-1397
